# cellular response to ammonium ion

Organism: Homo sapiens
Source: Harmonizome dataset GO Biological Process Annotations 2015
Set type: biological process

Any process that results in a change in state or activity of a cell (in terms of movement, secretion, enzyme production, gene expression, etc.) as a result of an ammonium ion stimulus. (Gene Ontology, GO_0071242)

Genes (19):
- PPP1R9B (protein phosphatase 1 regulatory subunit 9B)
- HRH1 (histamine receptor H1)
- LRRK2 (leucine rich repeat kinase 2)
- CRHBP (corticotropin releasing hormone binding protein)
- GABRG2 (gamma-aminobutyric acid type A receptor subunit gamma2)
- SLC18A2 (solute carrier family 18 member A2)
- ASS1 (argininosuccinate synthase 1)
- GABRB3 (gamma-aminobutyric acid type A receptor subunit beta3)
- OPRM1 (opioid receptor mu 1)
- SLC34A1 (solute carrier family 34 member 1)
- GABRB2 (gamma-aminobutyric acid type A receptor subunit beta2)
- CRH (corticotropin releasing hormone)
- AIF1 (allograft inflammatory factor 1)
- ABL1 (ABL proto-oncogene 1, non-receptor tyrosine kinase)
- GABRA1 (gamma-aminobutyric acid type A receptor subunit alpha1)
- GABRB1 (gamma-aminobutyric acid type A receptor subunit beta1)
- AOC1 (amine oxidase copper containing 1)
- DIAPH1 (diaphanous related formin 1)
- PRKN (parkin RBR E3 ubiquitin protein ligase)

Link: http://amigo.geneontology.org/amigo/term/GO:0071242
